tracheal cell line
Homo sapiens, Harmonizome dataset TISSUES Text-mining Tissue Protein Expression Evidence Scores

Set type: tissue
Association: protein-tissue associations from automated text-mining of biomedical literature
Measurement: association by text-mining

Genes (8):
F11, CFTR, GRIK4, KCNN4, PTGS1, GRP, FASLG, CXCL8
